Organism: Mus musculus
Source: RegNetwork

Targets (33):
Cbx5, Csnk2a1, Gatad2a, Hdac1, Hdac10, Hdac11, Hdac2, Hdac4, Hdac6, Hdac7, Hdac8, Hr, Ifnb1, Ifrd1, Ing2, Mbd2, Mbd3, Morf4l1, Mta2, Mta3, Phf12, Phf21a, Rbbp4, Rbbp7, Sall1,
Sap18, Satb2, Sin3a, Sin3b, Suds3, Tet1, Tet2, Zfp217

Regulator: Sap30 (Sin3A associated protein 30)
